treg
Homo sapiens, Harmonizome dataset GeneRIF Biological Term Annotations

Set type: biological term
Association: gene-biological term associations from literature-supported statements describing functions of genes
Measurement: association by literature curation

Genes (159):
IDO1, MIR25, TIGIT, IL17A, PMAIP1, MIR17HG, CHI3L1, GPR83, CCR8, MIR31, KLRB1, IL15, BSG, IL22, CCR7, ENTPD1, LGMN, IL2, IL7, MIR106B, RORC, BTLA, PTPN22, SUPT7L, SOCS3,
SMAD3, KDR, MIR21, HMGB1, NR4A1, NR4A3, VEGFA, CCL20, TNF, HAVCR2, HIF1A, LRBA, FOXA1, CCL17, BCL2, DPP4, IL6, TRA, ICOSLG, PROC, LGALS9, STAT6, IKZF2, MIR155, PLAU,
BCL6, CD40, LRRC32, IL7R, TLR2, ITGA4, LGALS3, SERPINA1, CTAG1B, STAT3, ITK, H1-5, TP53, AKT1, SIRT1, TLR4, IFNB1, PRF1, STAT5B, MS4A1, TLR1, ALK, CCR5, CXCR5, CD69,
FOXP3, IFNA1, F8, KLRK1, FAS, PDCD1, HMOX1, ABCB1, NR4A2, GZMB, CLEC4C, CCR4, JARID2, PTGS2, PRKCQ, TGFB1, TNFRSF18, FASLG, IRF1, MIR210, NPM1, IL2RA, PI16, FLT3LG, MAPK1,
TNFSF18, VAV1, HTR1A, PTGIR, IL12A, CD40LG, NFATC2, FLT3, STAT1, CD8A, DLG1, TNFSF14, CTLA4, CGB3, TERT, IL10, IL27, CCL5, CD70, HLA-G, STAT5A, CCL18, NT5E, CLC, CCR6,
GJA1, FAM13A, CD58, UXT, VDR, RIGI, SAA1, TNFRSF9, CXCL12, FCRL3, IL21, TRB, MIR223, CD2, HSPA4, SIVA1, TNFRSF4, NRP1, CD4, CD28, SIGLEC1, ITGB2, APOB, CCL28, DNMT3B,
BAX, CXCR3, IFNG, CD274, CXCR4, P2RY2, NOTCH1, CCR10, S1PR1
